Organism: Drosophila melanogaster
Source: Gene Ontology annotations
Aspect: molecular function
Evidence codes: IEA electronic annotation; ISS sequence or structural similarity

Genes annotated directly (1):
- Dph5 (Diphthamide methyltransferase): enables, IEA; ISS

GO term: diphthine methyl ester synthase activity
Catalysis of the reaction: 2-[(3S)-amino-3-carboxypropyl]-L-histidyl-[translation elongation factor 2] + 4 S-adenosyl-L-methionine = diphthine methyl ester-[translation elongation factor 2] + 3 H+ + 4 S-adenosyl-L-homocysteine.
Identifier: GO:0141133
Parent terms: is a protein methyltransferase activity; is a S-adenosylmethionine-dependent methyltransferase activity
